# atrial septum primum morphogenesis

Organism: Mus musculus
Source: Gene Ontology annotations
Aspect: biological process
Evidence codes: IEA electronic annotation; IMP mutant phenotype; ISO sequence orthology

The process in which anatomical structure of an atrial septum primum is generated and organized.

Genes annotated directly (5):
- Acvr1 (activin A receptor, type 1): involved in, IMP PMID:16140292; IEA; ISO
- Gata4 (GATA binding protein 4): involved in, IMP PMID:17643447
- Nsd2 (nuclear receptor binding SET domain protein 2): acts upstream of or within, IMP PMID:19483677
- Sox4 (SRY (sex determining region Y)-box 4): involved in, IMP PMID:16109771
- Tgfb2 (transforming growth factor, beta 2): involved in, IMP PMID:11390347

Identifier: GO:0003289
Parent terms: is a atrial septum morphogenesis; part of septum primum development
